GO term: protein localization to nuclear inner membrane
Species: Xenopus tropicalis
Database: Gene Ontology annotations
Description: A process in which a protein is transported to, or maintained in, a location within the nuclear inner membrane.
Identifier: GO:0036228
Parent terms: is a protein localization to membrane; is a protein localization to nuclear envelope
Aspect: biological process
Evidence codes: IBA biological aspect of ancestor; ISS sequence or structural similarity

Genes annotated directly (3):
- nup54 (nucleoporin 54kDa): involved in, IBA
- nup155 (nucleoporin 155kDa): involved in, IBA
- tmem147 (transmembrane protein 147): acts upstream of or within, ISS
